Organism: Sus scrofa
Source: Gene Ontology annotations
Aspect: molecular function
Evidence codes: IEA electronic annotation; ISS sequence or structural similarity

Genes annotated directly (2):
- ADCYAP1 (adenylate cyclase activating polypeptide 1): enables, IEA; ISS
- VIP (vasoactive intestinal peptide): enables, ISS

GO term: type 1 vasoactive intestinal polypeptide receptor binding
Binding to a type 1 vasoactive intestinal polypeptide receptor.
Identifier: GO:0031891
Synonyms: type 2 PACAP receptor binding
Parent terms: is a vasoactive intestinal polypeptide receptor binding
